Organism: Homo sapiens
Source: Harmonizome dataset CCLE Cell Line Proteomics
Set type: cell line
Association: gene-cell line associations by differential expression of genes across cell lines
Measurement: protein expression by mass spectrometry

Genes (351):
SPCS3, PBX1, OAS1, CTTN, NT5DC2, INPP5A, PSRC1, SPPL2A, TANC2, C1orf226, DGS2, RIOK3, CD276, ERGIC3, GOLGA2, GOLM2, RAB43, ARV1, ZNF652, STAT3, SNCG, GPD2, GABPB1, MCOLN1, SEC62,
PRKAR2B, ADD1, ERGIC2, RAB4A, ITPRID2, CRELD1, MGRN1, OSGEP, PRR14L, ABCD4, PAX6, DTNA, CBX6, RER1, GAP43, FCHO2, TSN, RAD9A, XYLT2, MRPL13, TNRC18P2, KMO, PGD, PLPP1, DCBLD2,
NANS, FCGRT, UNC93B1, GPI, MRPS33, RAB5IF, CRAT, EPS15L1, ZFPM1, FBN2, RABGEF1, CLMN, TMEM94, ATP5MJ, SRC, RAD23B, PLAAT3, TRPV2, TRAPPC9, SCN11A, TIMELESS, VBP1, YWHAZ, APBA1, PCK2,
SDF4, RPL21, UIMC1, MYBBP1A, EIF2B2, SLC27A3, GNAI1, UAP1, RPL36AL, SMAD3, IL17RA, TAX1BP1, ALDH1A3, FOXC1, FRK, RALA, HNRNPLL, WNT5A, CSTA, HPCAL4, KXD1, ITPKA, NF2, ARL8A, PPP1R10,
NEMP1, ZNF326, HAX1, GNAI3, UBLCP1, ATL2, ARHGEF12, LEMD2, PON2, NRBP1, RMDN1, TCAF2, TRIM38, EDC3, ZWINT, CC2D1A, TACSTD2, AP4B1, RPF2, HID1, TSPAN9, IDS, GNL3, ANTKMT, TOM1L2,
SRFBP1, LRRC57, CAND2, VAT1L, MLEC, ATP6V1B2, EIF3J, PLXNA1, AP1S2, MTPAP, NOCT, CPOX, PSG1, FNBP1L, SRPX, ZNF845, GPX7, EMC2, CHM, KIAA0930, PRELID3B, ANAPC4, PFN2, PFDN1, KLHL11,
HSPA2, MBNL1, BAX, REEP5, LGALS3, RAB18, SELENOO, SHTN1, GOLGA3, NT5E, SCRIB, LLGL2, TMX1, SLC25A10, ZNF496, SUCLG1, AP2B1, EP400P1, RAB27B, LRWD1, KRT18, MOCOS, THOC7, SUSD5, MPDZ,
MINPP1, SEPTIN3, DOCK10, MBD6, HEATR5A, FIG4, CSF1, KLF5, TGM2, PALM3, SNX9, TRIM25, DDR2, TRAM1, MSH3, ATP6V0A2, APOBEC3F, GPRC5C, PIK3R4, CCT6A, BCL3, PPAN, PDE8A, RNF5, SEC24C,
STEAP4, QNG1, EMC3, NENF, CDS1, PTPRK, IPO11, EMC8, POFUT4, LDHB, CAMK2G, PRSS8, PYROXD1, KIAA0586, SKIC3, SLC25A12, ARMC10, KCTD10, CPTP, KPNA1, MBOAT7, B3GNT2, SMIM20, MRPL35, CENPM,
EFNB2, LIFR, ARMCX3, NKX2-1, ZPR1, TACC2, FILIP1, ACBD3, POMGNT2, CDK9, ZNRF1, FAM168A, AGTRAP, REPIN1, AUH, NME7, FAM111B, ABCF3, AP1B1, HPGD, ACTBL2, SLC35E1, SLC39A7, WDHD1, CRIP2,
ZDHHC13, CNIH4, CTSA, RAB12, RAB24, PWWP2B, NELL2, HSPA4L, BIRC6, SYPL1, LRATD2, MARCKSL1, ORAI1, SH3PXD2A, FHIP1B, IFFO1, STX4, DTWD1, EPHB4, RAB6B, PIGG, SLC25A1, ARHGDIA, TENT4B, SAV1,
NAT14, BCAR1, TOMM70, CYFIP1, SQOR, EMC9, C8orf82, PDXK, CNPY3, TSPYL5, CD63, RPL26L1, DNAJC19, ITSN1, OGDHL, SAP30L, QSOX2, MTG1, NUDT14, PXK, NCK1, UNC45A, GRSF1, NAPA, ITGB1,
RMC1, EXOSC2, STON2, TM9SF3, CFL2, MUL1, HSPA12A, PRKACB, SEC63, SLC39A10, AASS, ADCY5, HGF, MVK, GPAT4, PSME3, EIF3K, TACC1, ITGA3, PLPP3, STX6, EFR3A, SNX7, ZNF830, SERPINB8,
PRPF3, PIP4P2, SLC25A46, PDIA5, RRP1, NDUFB9, POLE, MED9, RAPH1, HNMT, ARID2, SND1, STAU1, TBCB, BCAR3, GOLIM4, ARHGEF5, EMC1, POLR2H, GLO1, NDRG3, SMS, MYORG, LARS1, AIFM2,
CRNKL1

Set: NALM6_HAEMATOPOIETIC_AND_LYMPHOID_TISSUE
B-Lymphoblastic Leukemia/Lymphoma cell line (Cancer Cell Line Encyclopedia)
Link: https://depmap.org/portal/cell_line/NALM6_HAEMATOPOIETIC_AND_LYMPHOID_TISSUE
